rays missing WBPhenotype:0001509
Caenorhabditis elegans, WormEnrichr library Phenotypes WormBase 2018

Set type: genes associated with a phenotype

Genes (38):
aspm-1, bar-1, cye-1, egl-20, egl-27, gon-15, gon-16, gos-28, hda-1, hda-2, K07A1.10, lin-32, lin-53, lin-9, lit-1, mab-17, mab-25, mab-5, mdt-6, mig-15, nhr-25, nob-1, oac-48, pal-1, pop-1,
ptp-3, qid-6, rba-1, rnt-1, sma-4, swsn-7, sys-1, tbc-6, tbx-2, tlp-1, unc-62, ykt-6, zyg-11
